Organism: Homo sapiens
Source: Gene Ontology annotations
Aspect: molecular function
Evidence codes: IBA biological aspect of ancestor; IDA direct assay; IEA electronic annotation; IPI physical interaction; TAS traceable author statement

Genes annotated directly (5):
- ECM1 (extracellular matrix protein 1): enables, IEA
- GATA3 (GATA binding protein 3): enables, IEA
- IL2 (interleukin 2): enables, TAS PMID:3925347; IDA PMID:8262055; IEA; IBA
- IL21 (interleukin 21): enables, IPI with IL2RG PMID:12504082
- TIMM50 (translocase of inner mitochondrial membrane 50): enables, IDA PMID:15044455

GO term: interleukin-2 receptor binding
Binding to an interleukin-2 receptor.
Identifier: GO:0005134
Parent terms: is a cytokine receptor binding; is a growth factor receptor binding
